# MP_DISORGANIZED_LONG_BONE_EPIPHYSEAL_PLATE

Organism: Mus musculus
Source: MSigDB 2026.2.Mm, Mammalian Phenotype Ontology

a lack of the regular arrangement of the cells or zones of the epiphyseal plate

Members (24):
Acp5, Arsb, Asap1, Atf2, Bpnt2, Cbs, Ccn2, Col11a2, Col2a1, Crtap, Csgalnact1, Cyp27b1, Dym, Fgfr3, Fos, Hspg2, Ifitm5, Ift80, Nlrp3, Nppc, Npr2, Phex, Slc10a7, Vdr

Exact source: MP:0006397
